meiotic cohesin complex
Schizosaccharomyces pombe, Gene Ontology annotations

A cohesin complex that mediates sister chromatid cohesion during meiosis; has a subunit composition distinct from that of the mitotic cohesin complex.

Identifier: GO:0030893
Parent terms: is a cohesin complex
Aspect: cellular component
Evidence codes: IDA direct assay; NAS non-traceable author statement

Genes annotated directly (4):
- rec11 (meiotic cohesin complex STAG protein Rec11): part of, IDA PMID:12750522
- rec8 (meiotic cohesin complex kleisin subunit Rec8): part of, IDA PMID:12748297; IDA PMID:12750522
- psm1 (cohesin subunit Psm1): part of, NAS
- psm3 (cohesin subunit Psm3): part of, NAS
